# Medulloblastoma

Organism: Homo sapiens
Source: miEAA, MNDR precursor

microRNAs (553):
hsa-let-7a-1, hsa-let-7a-2, hsa-let-7a-3, hsa-let-7b, hsa-let-7c, hsa-let-7d, hsa-let-7e, hsa-let-7f-1, hsa-let-7f-2, hsa-let-7g, hsa-let-7i, hsa-mir-1-1, hsa-mir-1-2, hsa-mir-100, hsa-mir-101-1, hsa-mir-101-2, hsa-mir-103a-1, hsa-mir-103a-2, hsa-mir-103b-1, hsa-mir-103b-2, hsa-mir-105-1, hsa-mir-105-2, hsa-mir-106a, hsa-mir-106b, hsa-mir-107,
hsa-mir-10a, hsa-mir-10b, hsa-mir-1180, hsa-mir-1181, hsa-mir-1183, hsa-mir-1184-1, hsa-mir-1202, hsa-mir-1207, hsa-mir-122, hsa-mir-1224, hsa-mir-1227, hsa-mir-1228, hsa-mir-1229, hsa-mir-1231, hsa-mir-1233-1, hsa-mir-1233-2, hsa-mir-1234, hsa-mir-1236, hsa-mir-124-1, hsa-mir-124-2, hsa-mir-124-3, hsa-mir-1245a, hsa-mir-1245b, hsa-mir-1246, hsa-mir-1247,
hsa-mir-1249, hsa-mir-1252, hsa-mir-1256, hsa-mir-1258, hsa-mir-125a, hsa-mir-125b-1, hsa-mir-125b-2, hsa-mir-126, hsa-mir-1260a, hsa-mir-1266, hsa-mir-127, hsa-mir-1271, hsa-mir-1273c, hsa-mir-1275, hsa-mir-128-1, hsa-mir-128-2, hsa-mir-1285-1, hsa-mir-1285-2, hsa-mir-1286, hsa-mir-1287, hsa-mir-129-1, hsa-mir-129-2, hsa-mir-1293, hsa-mir-1296, hsa-mir-1297,
hsa-mir-1299, hsa-mir-1301, hsa-mir-1302-1, hsa-mir-1302-2, hsa-mir-1302-3, hsa-mir-1302-4, hsa-mir-1302-5, hsa-mir-1302-6, hsa-mir-1302-7, hsa-mir-1302-8, hsa-mir-1303, hsa-mir-1305, hsa-mir-130a, hsa-mir-130b, hsa-mir-132, hsa-mir-1322, hsa-mir-1323, hsa-mir-133a-1, hsa-mir-133a-2, hsa-mir-133b, hsa-mir-134, hsa-mir-135a-1, hsa-mir-135a-2, hsa-mir-135b, hsa-mir-136,
hsa-mir-138-1, hsa-mir-138-2, hsa-mir-139, hsa-mir-140, hsa-mir-141, hsa-mir-142, hsa-mir-143, hsa-mir-144, hsa-mir-145, hsa-mir-1469, hsa-mir-146a, hsa-mir-146b, hsa-mir-1471, hsa-mir-147a, hsa-mir-147b, hsa-mir-148a, hsa-mir-148b, hsa-mir-149, hsa-mir-150, hsa-mir-151a, hsa-mir-151b, hsa-mir-152, hsa-mir-153-1, hsa-mir-153-2, hsa-mir-154,
hsa-mir-155, hsa-mir-15a, hsa-mir-15b, hsa-mir-16-1, hsa-mir-16-2, hsa-mir-17, hsa-mir-181a-1, hsa-mir-181a-2, hsa-mir-181b-1, hsa-mir-181b-2, hsa-mir-181c, hsa-mir-181d, hsa-mir-182, hsa-mir-1827, hsa-mir-183, hsa-mir-184, hsa-mir-185, hsa-mir-186, hsa-mir-187, hsa-mir-188, hsa-mir-18a, hsa-mir-18b, hsa-mir-1909, hsa-mir-190b, hsa-mir-191,
hsa-mir-1915, hsa-mir-192, hsa-mir-193a, hsa-mir-193b, hsa-mir-194-1, hsa-mir-194-2, hsa-mir-195, hsa-mir-196a-1, hsa-mir-196a-2, hsa-mir-196b, hsa-mir-197, hsa-mir-1972-1, hsa-mir-198, hsa-mir-199a-1, hsa-mir-199a-2, hsa-mir-199b, hsa-mir-19a, hsa-mir-19b-1, hsa-mir-19b-2, hsa-mir-200a, hsa-mir-200b, hsa-mir-200c, hsa-mir-202, hsa-mir-203a, hsa-mir-204,
hsa-mir-205, hsa-mir-206, hsa-mir-208a, hsa-mir-208b, hsa-mir-20a, hsa-mir-20b, hsa-mir-21, hsa-mir-210, hsa-mir-211, hsa-mir-2110, hsa-mir-212, hsa-mir-214, hsa-mir-215, hsa-mir-216a, hsa-mir-216b, hsa-mir-217, hsa-mir-218-1, hsa-mir-218-2, hsa-mir-219a-1, hsa-mir-22, hsa-mir-221, hsa-mir-222, hsa-mir-223, hsa-mir-224, hsa-mir-2355,
hsa-mir-23a, hsa-mir-23b, hsa-mir-24-1, hsa-mir-24-2, hsa-mir-25, hsa-mir-26a-1, hsa-mir-26a-2, hsa-mir-26b, hsa-mir-27a, hsa-mir-27b, hsa-mir-28, hsa-mir-2861, hsa-mir-296, hsa-mir-297, hsa-mir-298, hsa-mir-299, hsa-mir-29a, hsa-mir-29b-1, hsa-mir-29b-2, hsa-mir-29c, hsa-mir-300, hsa-mir-301a, hsa-mir-301b, hsa-mir-302a, hsa-mir-302b,
hsa-mir-302c, hsa-mir-302d, hsa-mir-302e, hsa-mir-302f, hsa-mir-30a, hsa-mir-30b, hsa-mir-30c-1, hsa-mir-30c-2, hsa-mir-30d, hsa-mir-30e, hsa-mir-31, hsa-mir-3130-1, hsa-mir-3130-2, hsa-mir-3148, hsa-mir-3151, hsa-mir-3162, hsa-mir-3163, hsa-mir-3179-1, hsa-mir-3179-2, hsa-mir-3179-3, hsa-mir-3186, hsa-mir-3191, hsa-mir-3196, hsa-mir-32, hsa-mir-320a,
hsa-mir-320b-1, hsa-mir-320b-2, hsa-mir-320c-1, hsa-mir-320c-2, hsa-mir-320d-1, hsa-mir-320d-2, hsa-mir-323a, hsa-mir-323b, hsa-mir-324, hsa-mir-325, hsa-mir-326, hsa-mir-328, hsa-mir-329-1, hsa-mir-329-2, hsa-mir-330, hsa-mir-331, hsa-mir-335, hsa-mir-337, hsa-mir-338, hsa-mir-339, hsa-mir-33a, hsa-mir-33b, hsa-mir-340, hsa-mir-342, hsa-mir-345,
hsa-mir-346, hsa-mir-34a, hsa-mir-34b, hsa-mir-34c, hsa-mir-361, hsa-mir-3614, hsa-mir-3617, hsa-mir-362, hsa-mir-3620, hsa-mir-363, hsa-mir-365a, hsa-mir-365b, hsa-mir-367, hsa-mir-3678, hsa-mir-3681, hsa-mir-3689b, hsa-mir-369, hsa-mir-370, hsa-mir-371a, hsa-mir-372, hsa-mir-373, hsa-mir-374a, hsa-mir-374b, hsa-mir-376a-1, hsa-mir-376a-2,
hsa-mir-376b, hsa-mir-376c, hsa-mir-377, hsa-mir-378a, hsa-mir-378b, hsa-mir-378c, hsa-mir-378d-1, hsa-mir-378d-2, hsa-mir-378e, hsa-mir-378f, hsa-mir-378g, hsa-mir-378h, hsa-mir-378i, hsa-mir-379, hsa-mir-381, hsa-mir-382, hsa-mir-383, hsa-mir-384, hsa-mir-3912, hsa-mir-3940, hsa-mir-409, hsa-mir-410, hsa-mir-411, hsa-mir-421, hsa-mir-423,
hsa-mir-424, hsa-mir-425, hsa-mir-4257, hsa-mir-429, hsa-mir-4306, hsa-mir-431, hsa-mir-432, hsa-mir-433, hsa-mir-449a, hsa-mir-449b, hsa-mir-449c, hsa-mir-450a-1, hsa-mir-450a-2, hsa-mir-450b, hsa-mir-451a, hsa-mir-451b, hsa-mir-452, hsa-mir-454, hsa-mir-455, hsa-mir-483, hsa-mir-484, hsa-mir-485, hsa-mir-486-1, hsa-mir-487a, hsa-mir-487b,
hsa-mir-488, hsa-mir-489, hsa-mir-490, hsa-mir-491, hsa-mir-492, hsa-mir-493, hsa-mir-494, hsa-mir-495, hsa-mir-497, hsa-mir-498, hsa-mir-499a, hsa-mir-499b, hsa-mir-500a, hsa-mir-500b, hsa-mir-501, hsa-mir-502, hsa-mir-503, hsa-mir-504, hsa-mir-505, hsa-mir-506, hsa-mir-507, hsa-mir-508, hsa-mir-509-1, hsa-mir-509-2, hsa-mir-509-3,
hsa-mir-510, hsa-mir-511, hsa-mir-512-1, hsa-mir-512-2, hsa-mir-513a-1, hsa-mir-513a-2, hsa-mir-513b, hsa-mir-513c, hsa-mir-514a-1, hsa-mir-514a-2, hsa-mir-514a-3, hsa-mir-515-1, hsa-mir-515-2, hsa-mir-516a-1, hsa-mir-516a-2, hsa-mir-516b-1, hsa-mir-516b-2, hsa-mir-517a, hsa-mir-517c, hsa-mir-518a-1, hsa-mir-518a-2, hsa-mir-518b, hsa-mir-518c, hsa-mir-518e, hsa-mir-518f,
hsa-mir-519a-1, hsa-mir-519a-2, hsa-mir-519b, hsa-mir-519c, hsa-mir-519d, hsa-mir-519e, hsa-mir-520a, hsa-mir-520b, hsa-mir-520c, hsa-mir-520d, hsa-mir-520e, hsa-mir-520f, hsa-mir-520g, hsa-mir-520h, hsa-mir-521-1, hsa-mir-521-2, hsa-mir-522, hsa-mir-523, hsa-mir-524, hsa-mir-525, hsa-mir-526a-1, hsa-mir-526a-2, hsa-mir-526b, hsa-mir-527, hsa-mir-532,
hsa-mir-539, hsa-mir-542, hsa-mir-544a, hsa-mir-544b, hsa-mir-545, hsa-mir-548a-1, hsa-mir-548a-2, hsa-mir-548a-3, hsa-mir-548b, hsa-mir-548c, hsa-mir-548d-1, hsa-mir-548d-2, hsa-mir-548j, hsa-mir-550a-1, hsa-mir-550a-2, hsa-mir-550a-3, hsa-mir-550b-1, hsa-mir-550b-2, hsa-mir-551a, hsa-mir-551b, hsa-mir-552, hsa-mir-557, hsa-mir-561, hsa-mir-564, hsa-mir-569,
hsa-mir-570, hsa-mir-571, hsa-mir-572, hsa-mir-574, hsa-mir-575, hsa-mir-577, hsa-mir-582, hsa-mir-583, hsa-mir-584, hsa-mir-589, hsa-mir-590, hsa-mir-591, hsa-mir-593, hsa-mir-595, hsa-mir-596, hsa-mir-598, hsa-mir-599, hsa-mir-600, hsa-mir-602, hsa-mir-603, hsa-mir-605, hsa-mir-608, hsa-mir-610, hsa-mir-611, hsa-mir-612,
hsa-mir-614, hsa-mir-615, hsa-mir-616, hsa-mir-617, hsa-mir-619, hsa-mir-621, hsa-mir-622, hsa-mir-624, hsa-mir-625, hsa-mir-627, hsa-mir-628, hsa-mir-629, hsa-mir-630, hsa-mir-632, hsa-mir-633, hsa-mir-635, hsa-mir-636, hsa-mir-637, hsa-mir-638, hsa-mir-640, hsa-mir-641, hsa-mir-642a, hsa-mir-642b, hsa-mir-646, hsa-mir-647,
hsa-mir-648, hsa-mir-652, hsa-mir-653, hsa-mir-654, hsa-mir-655, hsa-mir-657, hsa-mir-658, hsa-mir-659, hsa-mir-660, hsa-mir-661, hsa-mir-662, hsa-mir-663a, hsa-mir-663b, hsa-mir-664a, hsa-mir-668, hsa-mir-671, hsa-mir-675, hsa-mir-7-1, hsa-mir-7-2, hsa-mir-7-3, hsa-mir-708, hsa-mir-718, hsa-mir-744, hsa-mir-758, hsa-mir-760,
hsa-mir-765, hsa-mir-766, hsa-mir-767, hsa-mir-769, hsa-mir-873, hsa-mir-874, hsa-mir-875, hsa-mir-885, hsa-mir-891a, hsa-mir-9-1, hsa-mir-9-2, hsa-mir-9-3, hsa-mir-922, hsa-mir-92a-1, hsa-mir-92a-2, hsa-mir-92b, hsa-mir-93, hsa-mir-933, hsa-mir-941-1, hsa-mir-941-3, hsa-mir-941-4, hsa-mir-942, hsa-mir-944, hsa-mir-95, hsa-mir-96,
hsa-mir-98, hsa-mir-99a, hsa-mir-99b
